# PMC2496917-1471-2164-9-348-S1.xls-MCF-7-DOWN-REGULATED

Organism: Homo sapiens
Source: Enrichr library Rummagene signatures
Set type: gene sets mined from supplementary tables of open-access papers
Resource: https://rummagene.com/

Labelled down (192):
ITGAL, HCK, IFIT3, KIR2DL1, STK32B, FMN2, MECOM, ST3GAL6, SERBP1, MED18, SPAG11A, FOLH1B, ZSCAN4, SCD, MUCL3, SBSPON, DMRTC1, IRF8, DOCK3, SOX15, OR4C46, KIR2DL3, TRIM51G, ZNF354C, ITGB6,
COL5A1, KIR2DL2, ALDH1A3, TRIM77, BST2, IFI27L1, KALRN, UHMK1, KIR2DS2, RSAD2, AKR1B10, KLF17, KIR3DP1, TMEM139, IFI44L, CD40, TRIM64B, BIRC7, PRKCQ, GABRA4, ARL14, TPD52L3, LCT, APOC2, NEXN,
SMR3B, TMEM71, PHYHD1, TSPAN32, IL4, VGLL1, FSTL5, LRRN3, FOLH1, SSTR4, NTRK3, SNAI2, KIR2DS1, AKR1B15, PPP1R12B, DNM3, OASL, KIR3DL1, MBD2, SLC1A1, DLEU7, DOK6, UBD, TRIM64, SLC16A5,
ANXA1, PARP14, NECAB2, OLIG2, MYF5, PLAT, DDX60, TCN2, NPTX1, CDH26, CD36, KIR3DL2, KIR3DS1, IFIT2, CELF6, OXGR1, NPTX2, KIR2DL5B, CNGB1, NCF2, TMEM45A, TRIM49B, IFNL2, PDZK1IP1, CDKN2A,
KIR3DL3, CALD1, CCDC62, CCL25, DPY19L2P2, ITGAM, DMRTC1B, CAPZA1, IFNL1, TRIM49C, TRIM49D1, PTGIS, TM4SF19, KIAA0232, TP63, NEURL3, CRYBA4, DFFB, B4GALT6, GKN1, KIR2DS4, STAT4, OR2W3, PDK4, TRIM43B,
PALM2AKAP2, IFNL3, RELB, ABL1, CLDN1, B3GAT2, GNRHR, ANO6, SERPINB13, ADAMTS4, XAF1, SLC51A, CCL5, GIMAP1, CEP126, KIR2DL4, L1CAM, ADAMTS15, KIR2DL5A, CPLX2, KIR2DS3, INHBA, KCNK3, UGT1A6, TRIM43,
CLIP4, IFIT1, TSPAN7, DSTYK, DPY19L2P1, DPY19L2, ATF7IP2, DNER, KIR2DS5, TRIM51, ARHGAP20, ERG, TRIM49D2, KIR2DP1, SPAG11B, RIT2, DKKL1, TRIM49, MAOB, ARL11, IL6, IFI27, ADAMTSL1, MYORG, BRINP3,
GLP2R, SEMA5A, JAZF1, OAS2, FGF2, TLR9, CIITA, TRIM64C, CYSLTR2, RPS6KB1, GALM, ZFP41, TAL1, IFI27L2, IFNB1, IFIT1B, ADIPOQ

Study: PMC2496917
